spondyloarthropathy
Danio rerio, Alliance of Genome Resources disease annotations

Heterogeneous group of arthritic diseases sharing clinical and radiologic features. They are associated with the HLA-B27 ANTIGEN and some with a triggering infection. Most involve the axial joints in the SPINE, particularly the SACROILIAC JOINT, but can also involve asymmetric peripheral joints. Subsets include ANKYLOSING SPONDYLITIS; REACTIVE ARTHRITIS; PSORIATIC ARTHRITIS; and others.

Identifier: DOID:1123
Synonyms: spondarthropathy; spondylarthrosis; spondyloarthropathies
Parent terms: is a arthropathy
Child terms with annotated genes: reactive arthritis (14); spondylitis (59); psoriatic arthritis (18)
Evidence codes: IEA electronic annotation

Associated genes (16):
- mhc1uba (major histocompatibility complex class I UBA): implicated via orthology, IEA based on HLA-B (Hsa)
- mhc1zja (major histocompatibility complex class I ZJA): implicated via orthology, IEA based on HLA-B (Hsa)
- col2a1b (collagen, type II, alpha 1b): implicated via orthology, IEA based on COL2A1 (Hsa)
- tnfb (tumor necrosis factor b (TNF superfamily, member 2)): implicated via orthology, IEA based on Tnf (Mmu)
- col2a1a (collagen, type II, alpha 1a): implicated via orthology, IEA based on COL2A1 (Hsa)
- mhc1zfa (major histocompatibility complex class I ZFA): implicated via orthology, IEA based on HLA-B (Hsa)
- mhc1zca (major histocompatibility complex class I ZCA): implicated via orthology, IEA based on HLA-B (Hsa)
- mhc1uma (major histocompatibility complex class I UMA): implicated via orthology, IEA based on HLA-B (Hsa)
- zmp:0000001138 (zmp:0000001138): implicated via orthology, IEA based on B2M (Hsa)
- b2m (beta-2-microglobulin): implicated via orthology, IEA based on B2M (Hsa)
- mhc1zda (major histocompatibility complex class I ZDA): implicated via orthology, IEA based on HLA-B (Hsa)
- tnfa (tumor necrosis factor a (TNF superfamily, member 2)): implicated via orthology, IEA based on Tnf (Mmu)
- mhc1zea (major histocompatibility complex class I ZEA): implicated via orthology, IEA based on HLA-B (Hsa)
- il6 (interleukin 6 (interferon, beta 2)): marker via orthology, IEA based on IL6 (Hsa)
- mhc1zba (major histocompatibility complex class I ZBA): implicated via orthology, IEA based on HLA-B (Hsa)
- enpp1 (ectonucleotide pyrophosphatase/phosphodiesterase 1): implicated via orthology, IEA based on Enpp1 (Mmu)

Further genes annotated to more specific terms (61):
ace, adipoqa, adipoqb, ano6, apcs, aspn, ccl35.1, ccl35.2, ccr11.1, ccr2, crp3, crp4, crp5, crp6, crp7, cyp1a, igfbp3, il13, il17a/f1, il17a/f3, il23r, irak1, jak2a, jak2b, kdm5a,
lta, mhc2d8.45b1, mhc2daa, mhc2dab, mhc2dbb, mhc2dcb, mhc2dga, mhc2dgb, mmp30, mthfr, pecam1a, pecam1b, pgfa, pgfb, psmb9a, psmb9b, ptger4a, ptger4b, ptger4c, ptpn22, si:busm1-194e12.8, sod2, stat3, stat4, tap1,
tap2a, tap2c, tap2t, thbd, tlr4ba, tlr5a, tlr5b, tnfrsf1b, vip, vipb, zgc:123107
